B-Cell Lymphoma
Homo sapiens, Harmonizome dataset DisGeNET Gene-Disease Associations

A non-Hodgkin lymphoma that has_material_basis_in B cells. (Human Disease Ontology, DOID_707)

Link: https://www.disgenet.org/browser/0/1/0/C0855090
Set type: disease
Association: gene-disease associations curated from genetic association studies
Measurement: genetic association by data aggregation from genome-wide association and other genetic association studies

Genes (33):
PIK3CD, BCL6, TNFRSF8, KRT20, CD22, NR1I3, PRKAR1A, SPG7, ARR3, CD274, TRIM13, PAX5, PIK3CA, PIK3CG, CKAP4, MYC, MS4A1, TP53, PIK3CB, JAK1, CD19, CXADR, HSP90AA1, ABCB6, MME,
UVRAG, CASR, BTK, MTOR, CILK1, TP63, RPE65, PCNA
